Organism: Homo sapiens
Source: UniBind robust binding sites (part 12 of 13)
Method: ChIP-seq peaks with a well-placed motif match, within 1000 bases of a transcription start site; from most of the collection's experiments

Genes with a site, most supported first, continued:
AGGF1P6, ENSG00000282946, RNA5SP406, LINC02167, ENSG00000290429, ENSG00000260909, AC096996.3, ABCC12, AC096996.2, AC026470.3, ENSG00000260033, N4BP1, ENSG00000289119, MTND4LP25, ENSG00000280131, LOC124903770, ENSG00000261047, AC137494.1, LOC102723323, ENSG00000261190, AC009039.1, LOC107984901, TOX3, AC026462.2, CASC16,
LOC100288763, ENSG00000252569, ENSG00000280392, ENSG00000259725, IRX6, AC109462.2, ENSG00000279030, ENSG00000228695, CES1P1, AC092140.1, MT3, ENSG00000260549, ENSG00000291105, MT1G, AC012181.1, CETP, CFAP69P1, AC009090.3, PLLP, DOK4, ADGRG5, ADGRG3, AC092118.2, RNU6-20P, PRSS54,
AC009118.3, SNORA50A, ENSG00000279889, CDH8, RNU6-21P, ENSG00000237901, RNA5SP428, BEAN1, AC010542.2, AC010542.4, AC018557.1, CA7, B3GNT9, HSF4, ENSG00000265690, RNU1-123P, TPPP3, ZDHHC1, AC009095.1, LCAT, DPEP2NB, ENSG00000279649, ENSG00000279693, CDH3-AS1, CDH1,
ENSG00000260459, AC099314.1, AC026474.1, AC009032.1, PDPR, AC012184.1, ENSG00000279815, ENSG00000280092, AC087565.2, AC009120.5, RFWD3, AC009054.1, CPHXL, RPL18P13, AC108125.1, LINC02125, MIR4719, ENSG00000260797, AC009139.1, LINC02131, NUDT7, KRT8P22, WWOX-AS1, LOC112268165, ENSG00000280190,
ENSG00000279732, AC027279.2, ENSG00000261472, AC009159.2, AC092130.1, AC108097.1, AC092718.5, MIR7854, RN7SKP190, LOC100419639, LOC101928417, ENSG00000261410, NECAB2, ENSG00000260410, HSDL1, DNAAF1, ATP2C2, KLHL36, AC025280.3, GINS2, MIR6774, FOXF1, FENDRR, AC009108.2, LOC101928708,
MIR6775, ENSG00000260420, ZNF469, ENSG00000205018, ENSG00000261226, LOC128462377, AC092120.1, CMPK1P2, CPNE7, VPS9D1-AS1, ENSG00000262434, ENSG00000262133, LOC101927727, TLCD2, MIR22, ENSG00000262445, AC099684.3, AC090617.3, ENSG00000263050, ENSG00000280333, AC090617.2, AC090617.1, ENSG00000280242, ENSG00000280280, OR1E3,
OR3A5P, TRPV3, AC027796.1, ENSG00000262692, NCBP3, ENSG00000263219, ENSG00000261868, SMTNL2, ENSG00000261863, VMO1, GLTPD2, MIR6864, MIR6865, USP6, RNU6-1264P, FBXO39, ENSG00000279296, TEKT1, SPICP3, ALOX12, AC040977.1, CLEC10A, ENSG00000289977, SPEM3, ENSG00000286007,
SOX15, MIR4314, HES7, VAMP2, AC005695.3, AC118755.1, MYH1, TMEM220, TMEM220-AS1, ENSG00000285220, AC015908.3, ENSG00000263684, MAP2K4, LINC00670, ENSG00000280168, HS3ST3A1, MGC12916, AC005703.2, TEKT3, ENSG00000279567, ENSG00000179277, ENSG00000237057, RN7SL442P, MIR1288, SNORD49A,
AC104024.3, ACTG1P24, ENSG00000290056, AC020558.2, ENSG00000273948, ENSG00000274836, ENSG00000280198, ENSG00000237382, SMCR8, TOP3A, MIR6778, EVPLL, ENSG00000291090, FOXO3B, ZNF286B, SLC5A10, ENSG00000263934, ENSG00000227078, RPS2P46, SLC47A1P1, LOC124900397, ENSG00000262681, AC015726.2, AC008088.1, RNU6-467P,
OLA1P2, ENSG00000264662, CCDC144NL, LINC01563, LOC100533653, ENSG00000266885, ENSG00000263433, LGALS9, LINC01992, ENSG00000288923, KRT18P55, ENSG00000265168, TAOK1, AC068025.1, MIR4523, ABHD15, RPL9P30, RNY4P13, RNU6-1267P, TBC1D29P, AC127024.4, RPS17P3, AC130324.1, ENSG00000265798, MIR4733HG,
EVI2B, EVI2A, ENSG00000278977, MIR4724, MIR4725, MIR365B, AC007923.4, ENSG00000280033, ENSG00000287506, ENSG00000265794, AC005899.3, C17orf75, AC005899.5, AC005899.7, ENSG00000264373, AC005899.8, AC079336.1, AC079336.4, ENSG00000279781, H2BN1, AC004147.5, CCL2, AC004223.4, ENSG00000267648, ENSG00000267554,
ENSG00000286030, AC015911.2, ENSG00000267592, RDM1, CCL14, LOC101927369, MIR2909, NPEPPSP1, ARHGAP23, LOC105371762, CISD3, RDM1P5, ARL5C, ENSG00000266101, NEUROD2, ZPBP2, GSDMB, SNORD124, MIR6867, WIPF2, IGFBP4, TNS4, KRT223P, KRT10-AS1, KRT40,
KRTAP2-1, KRTAP4-6, ENSG00000229351, KRTAP9-7, ENSG00000236473, KRT13, KRT19, LINC00974, ENSG00000289252, KRT42P, NT5C3B, C17orf113, KCNH4, ENSG00000280295, AC099811.5, MIR5010, CNTNAP1, CCR10, RAMP2, VPS25, RNU6-287P, IFI35, VAT1, RND2, LINC00910,
CD300LG, ENSG00000261514, PYY, G6PC3, HDAC5, ASB16, AC003043.2, AC003043.1, FAM171A2, ADAM11, AC005180.2, C1QL1, FMNL1, ENSG00000267121, PLEKHM1, ENSG00000264070, ENSG00000280022, ENSG00000262539, AC002558.3, AC002558.2, EFCAB13, NPEPPS, LOC124904151, SKAP1, ENSG00000244559,
AC091133.1, ENSG00000251461, PHOSPHO1, FLJ40194, MIR6129, ENSG00000204584, AC002401.1, AC015909.4, CHAD, SPATA20, AC021491.3, ENSG00000278963, MIR8059, ENSG00000262271, RNU6-1249P, GARS1P1, PCTP, ENSG00000243058, MIR3614, AC003950.1, ENSG00000279281, ENSG00000280028, MSI2-AS1, ENSG00000285930, ENSG00000229590,
ENSG00000286788, TSPOAP1-AS1, MIR142, SEPTIN4, ENSG00000266561, MIR4729, ENSG00000265313, WFDC21P, AC025048.1, SEPTIN7P12, TBX4, NACA2, AC018628.2, EFCAB3, METTL2A, AC006270.1, AC015923.1, AC005828.5, ACE3P, CD79B, AC127029.2, ICAM2, MILR1, MIR5047, MIR3064,
ENSG00000265982, ENSG00000266155, ENSG00000272346, ENSG00000280299, ENSG00000232457, RNA5SP444, RN7SL735P, CACNG5, ENSG00000237854, LOC124904048, ENSG00000291214, AC005332.5, AC005332.7, AC005332.4, ENSG00000290793, FAM20A, ABCA8, ABCA9, ENSG00000267203, LINC01483, LINC01028, COG1, AC032019.1, AC103809.1, BTBD17,
ENSG00000236770, CD300LF, GRIN2C, USH1G, OTOP2, OTOP3, MIR6785, ERLN, SAP30BP-AS1, ENSG00000279382, ENSG00000267084, RNU6-97P, RNU4-47P, RNU6-625P, ENSG00000267463, ENSG00000289922, ENSG00000267355, LGALS3BP, AC087741.1, AC124319.1, MIR657, MIR3065, MIR338, MIR1250, ENSG00000263154,
AC110285.2, ENSG00000289182, TSPAN10, NOTUM, AC145207.7, RAC3, AP000894.3, ENSG00000264189, EMILIN2, ENSG00000289061, GAPLINC, MIR6718, AP001496.1, EPB41L3, RPL6P27, LINC00668, LAMA1, LOC124900409, AC006566.1, AP000864.1, AP001381.1, RNA5SP449, PIGPP4, LINC01254, AP005120.1,
ENSG00000267371, LOC107985122, ENSG00000267533, ANKRD62, ENSG00000267076, AP005264.1, TUBB6, AP005482.2, ENSG00000267336, ENSG00000267570, ENSG00000267656, AP002505.1, ENSG00000279275, ENSG00000279962, MC2R, AC006557.3, ZNF519, RPL21P128, AC106037.3, LOC124904362, MIR133A1HG, RNU6-702P, RBBP8-AS1, AC090912.3, RPS10P27,
RPL23AP77, ENSG00000279332, CABYR, HRH4, AC007922.1, LINC01915, AC117569.1, MIR302F, DSC1, DSG4, DSG3, MEP1B, AC015563.2, ENSG00000228835, LOC105372058, ENSG00000280096, AC011815.2, ZSCAN30, ZNF271P, AC007998.4, LOC105372066, ENSG00000267456, ENSG00000267101, AC091151.5, AC023421.1,
AC018931.1, LOXHD1, ENSG00000267587, ENSG00000287673, AC120349.1, ENSG00000279366, RNU6-708P, ENSG00000266984, ENSG00000277907, ENSG00000267764, DYM-AS1, SNORD58A, MIR4320, AC105227.1, AC012433.2, LINC01630, ENSG00000266003, ENSG00000280098, LINC01917, ENSG00000242945, RPL21P126, AC027584.1, LINC01905, AC006305.2, ENSG00000267712,
LOC105372132, LOC124904382, WDR7-OT1, LOC105372143, ENSG00000266946, LOC124900406, ENSG00000224367, GRP, LMAN1, CCBE1, PLEKHB2P1, RNU6-567P, MC4R, ENSG00000267597, AC027514.2, RPL17P44, ENSG00000279236, RN7SL705P, AC022726.2, SERPINB13, SERPINB3, SERPINB7, LINC01924, AC023394.1, PRPF19P1,
RNU6-1037P, MIR5011, ENSG00000265472, AC068112.1, AKR1B10P2, LINC01909, ENSG00000278971, RN7SL551P, DIPK1C, ENSG00000283452, ENSG00000275827, AC103808.1, AC103808.5, ZNF516-AS1, ENSG00000266312, GALR1, AC123786.3, AC134978.1, SALL3, ENSG00000263146, AC125437.1, ENSG00000267287, AC021594.1, RBFA, AC090360.1,
RBFADN, AC139100.1, OR4G1P, CIMAP1D, HCN2, ENSG00000267036, PRSS57, PALM, MIR4745, MIR3187, AC004528.2, CBARP, ENSG00000267778, ENSG00000279488, AC005329.2, ENSG00000248015, AC027307.3, APC2, MEX3D, AC005256.1, BTBD2, AMH, JSRP1, AC005258.2, GNA11,
GNA15-DT, AC004637.1, ZFR2, NMRK2, DAPK3, ZBTB7A, SIRT6, AC007292.2, CHAF1A, AC011498.2, AC005523.2, ENSG00000267550, LOC105372253, FUT3, CAPS, AC104532.2, CRB3, ENSG00000275234, RPL7P50, TNFSF14, AC008760.2, ZNF557, MBD3L3, RETN, FCER2,
ENSG00000288669, CLEC4GP1, ENSG00000269763, SNAPC2, AC010336.2, LOC105372266, FBN3, ACTL9, MUC16, ENSG00000267332, ZNF426-DT, ENSG00000266950, SNORD105, MIR4322, ICAM4, ICAM5, ATG4D, MIR199A1, RN7SL192P, SPC24, ENSG00000267082, PLPPR2, CNN1, ACP5, RNA5SP467,
RPL28P5, PGK1P2, FBXW9, BEST2, AC018761.2, RTBDN-AS1, MAST1, AC092069.1, ENSG00000267417, MRI1, NANOS3, RLN3, EEF1DP1, ENSG00000267147, ENSG00000266913, OR7A1P, OR7A11P, SLC1A6, SYDE1, NOTCH3, CYP4F22, ENSG00000267135, OR10H1, ZNF861P, UCA1,
ENSG00000277766, ENSG00000279198, ENSG00000289333, AC020917.3, ENSG00000280332, ENSG00000279748, ENSG00000269419, AC008737.1, F2RL3, CPAMD8, MYO9B, USHBP1, AC010463.3, ABHD8, SNORA68, KCNN1, RPS18P13, ENSG00000279262, GMIP, ENSG00000271499, AC011477.2, BNIP3P20, ZNF626, ENSG00000269110, ZNF85,
ENSG00000289297, ENSG00000268357, RPL7AP10, ENSG00000269839, BRI3BPP1, ENSG00000268589, LINC01785, ENSG00000270518, ENSG00000279966, AC010300.1, VN1R93P, ENSG00000277493, ZNF726, AC006504.7, ENSG00000267630, ENSG00000283269, LOC100420587, RNA5SP470, ENSG00000267014, AC007786.3, VSTM2B-DT, AC008798.2, AC020897.1, ENSG00000267599, AC011525.1,
LINC01837, AC011518.1, LINC01782, SNORA68B, RPS12P31, ENSG00000267611, SLC7A10, ENSG00000243864, ENSG00000266953, ENSG00000270281, ENSG00000271109, ENSG00000269037, ENSG00000269303, SCN1B, MIR6887, FXYD5, AC002128.1, HAMP, MIR5196, KRTDAP, AD000090.1, COX6B1, RN7SL402P, AD001527.1, ENSG00000267319,
AC093227.3, ENSG00000291089, PPP1R14A, AC011479.4, AC067969.2, ENSG00000267375, LGALS7, AC104534.1, ENSG00000269547, IFNL1, LRFN1, ENSG00000290031, DLL3, SELENOV, ENSG00000269460, CLC, LEUTX, AC005393.1, MIR6719, ENSG00000275395, SHKBP1, MIA, AC008537.4, ENSG00000268797, CYP2B7P,
AC092071.1, CYP2T3P, ERICH4, PCAT19, AC243960.3, ENSG00000289298, ZNF526, RNU4-60P, ENSG00000238092, LINC03078, CD177, AC006213.7, ZNF112, CEACAM20, AC245748.3, ENSG00000252200, ENSG00000236807, LOC124900431, CBLC, APOC1, APOC2, TRAPPC6A, MIR6088, DMPK, IGFL3,
LOC105372424, CCDC8, ENSG00000249210, ZC3H4, ENSG00000279861, NAPA, ZNF541, RN7SL322P, EHD2, NOP53, SNORD23, PLA2G4C, EMP3, GRIN2D, GRWD1, ENSG00000268465, AC008403.3, SACK1E, FUT2, MAMSTR, PLEKHA4, MIR6798, CGB2, ENSG00000267335, CGB1,
ENSG00000269706, KASH5, LOC101928295, GFY, SNORD33, SNORD32A, COX6CP7, FCGRT, AC011495.2, RNU6-841P, MIR4751, NAPSB, ACP4, SNORD88B, KLK5, KLK7, KLK8, KLK9, ENSG00000269741, KLK10, AC011473.1, ENSG00000269681, ENSG00000268336, AC008750.5, LIM2,
ENSG00000268957, ENSG00000269130, ZNF577, ZNF649-AS1, ENSG00000243680, AC011468.3, ENSG00000269776, ENSG00000288953, ZNF468, ZNF321P, ZNF702P, ZNF665, ENSG00000189348, BIRC8, ZNF525, ENSG00000274892, RNU6-751P, MIR522, MIR935, CACNG6, LILRB3, LILRB2, FCAR, EPS8L1, ENSG00000267507,
COX6B2, IL11, UBE2S, NAT14, SBK2, AC008735.4, AC008735.2, ENSG00000279794, ENSG00000242411, ENSG00000213014, ENSG00000267145, ENSG00000266932, ENSG00000279405, MIMT1, AC004076.2, ZNF530, ZNF134, ZNF211, LOC100887072, A1BG-AS1, LINC02560, ALKAL2, ENSG00000228799, SNTG2, SNTG2-AS1,
AC093390.2, ENSG00000232057, ENSG00000289941, AC019118.2, AC010907.2, ENSG00000252238, RNU6-649P, AC010729.2, ENSG00000232044, GRASLND, AC007463.1, ENSG00000230886, ENSG00000244310, RNU4-73P, ENSG00000243491, ENSG00000289033, AC104794.3, ATP6V1C2, AC092687.1, ENSG00000270488, AC099344.2, LINC00570, LOC105373429, RNU2-13P, RNA5SP85,
LOC124906141, MIR3681, MIR3681HG, ENSG00000229087, ENSG00000231031, AC010745.2, AC010745.3, ENSG00000237670, VSNL1, ENSG00000287881, OSR1, LINC00954, AC098828.2, SLC7A15P, AC012065.1, AC012065.3, RPS25P3, AC012506.1, AC009242.1, PGAM1P6, FAM228A, AC009228.1, ENSG00000233747, ENSG00000286707, RPL37P11,
AC013472.2, TCF23, UCN, LOC124906143, ENSG00000277035, AC104695.4, AC074011.1, TOGARAM2, ENSG00000288553, SNORA10B, ENSG00000231712, SRD5A2, LINC01946, ENSG00000289727, NLRC4, LOC100271832, CRIM1, CRIM1-DT, ENSG00000279519, RNU6-1116P, AC009229.3, RPLP0P6, AC018693.1, ARHGEF33, ENSG00000289003,
AC009413.2, VDAC1P13, ENSG00000289082, ENSG00000232202, LINC01819, LOC107985876, AC010883.3, ENSG00000219391, AC093702.1, ENSG00000232696, ATP6V1E2, RHOQ, ENSG00000279254, KCNK12, LOC100506235, ENSG00000201010, RNU4-49P, ENSG00000282890, RNU6-439P, AC010967.2, RNU6-997P, CIMIP6, ENSG00000228108, RNU6-634P, ENSG00000226702,
CCDC85A, ACTG1P22, ENSG00000233891, MIR4432, AC009970.1, BNIP3P45, ENSG00000213486, AC107081.4, MIR5192, AC093159.1, OTX1, RPS4XP5, LOC105374769, MIR4433B, MIR4433A, LGALSL, ENSG00000223935, RNU6-548P, LINC02576, LOC124906140, ENSG00000172974, ACTR2, ENSG00000273763, RN7SL635P, VTRNA2-2P,
LINC03050, ENSG00000214533, LOC105369167, LINC01873, ENSG00000232046, AC007403.1, LINC01812, C1D, AC017083.2, BMP10, ENSG00000283586, RN7SL604P, AC092431.1, SMANTIS, ENSG00000275381, SNRNP27, ATP6V1B1-AS1, AC007881.2, ENSG00000289615, RPS15AP13, LOC124900538, ALMS1P1, ENSG00000287250, ACTG2, AC073046.1,
BOLA3, BOLA3-DT, ENSG00000279201, AC073263.2, SLC4A5, LBX2-AS1, AC005041.3, LOXL3, ENSG00000108442, SEMA4F, AC104135.1, ENSG00000226247, AC005034.3, AC073091.4, LRRTM4, LINC01851, ENSG00000229385, LRRTM1, MTND4P25, RNU6-1312P, ENSG00000290085, LINC01964, TCF7L1-IT1, SFTPB, MRPL35,
AC068279.2, ENSG00000289429, FABP1, ANKRD36BP2, ENSG00000283270, IGKV2D-40, ENSG00000214330, GXYLT1P7, MAL, ENSG00000233850, SLC2AXP1, ZNF892, ENSG00000289370, ENSG00000236431, ENSG00000231584, KANSL3, LOC100420569, TRIM43CP, ATP5F1BP1, INPP4A, RNU4-84P, LYG2, LOC105373508, AC092168.2, TBC1D8-AS1,
SNORD89, RPS6P3, ENSG00000289167, IL33R, LOC105373525, ENSG00000230690, ENSG00000279904, ROSSALIND, TSLIG2, ENSG00000272994, ENSG00000235522, AC018878.1, ENSG00000213295, CD8B2, AC005040.2, ENSG00000229457, LINC01886, ENSG00000271284, RPL10P5, AC011753.2, ENSG00000233707, AC114776.1, AC108463.3, MIR4435-2HG, ENSG00000225496,
ENSG00000278962, RGPD8, CHCHD5, IL36RN, PAX8-AS1, ENSG00000234997, ZNG1B, LINC01956, SCTR-AS1, RPL27P7, MTND3P10, MTND4P26, MTND4LP14, AC012363.2, LINC01101, RPS17P7, ENSG00000279721, CNTNAP5, CNTNAP5-DT, ENSG00000288524, ENSG00000235128, AC012508.1, LOC105373604, CYP27C1, AC068282.2,
AC012306.2, AC012451.1, PPIAP65, LINC02572, ENSG00000286957, LINC01856, ENSG00000234398, MED15P5, ENSG00000230450, CDRT15P3, AJ239322.1, AC010974.2, NCKAP5-AS2, ENSG00000200708, ENSG00000289534, RNA5SP104, AC114763.2, ENSG00000228043, NXPH2, ENSG00000229104, ENSG00000236440, KYNU, AC079793.1, TEX41, AC079163.1,
RNU7-2P, RPL17P12, LOC100420430, AC018678.1, AC009480.1, ENSG00000281772, ENSG00000228236, LINC01931, AC023469.1, NMI, TNFAIP6, AC012066.2, AC012501.2, ENSG00000228837, MTND4P28, MTND5P30, RNU6-932P, AC005042.2, BAZ2B, LY75, LY75-CD302, PLA2R1, LINC02478, MIR4785, ENSG00000279844,
ENSG00000280105, KCNH7-AS1, SCN2A, RN7SKP152, SCN9A, XIRP2, MIR4774, LRP2, ENSG00000226072, LOC124900531, UBR3, AC007405.2, ENSG00000224553, ENSG00000288958, ENSG00000232555, LOC100129456, ENSG00000289296, ENSG00000279884, WIPF1-AS1, AC010894.3, RNU6-1290P, AC016751.1, HOXD11, ENSG00000226363, ENSG00000218175,
RPSAP25, AC017048.2, ENSG00000213069, AC019080.5, ENSG00000237655, AC093911.1, ENSG00000279559, RPL27AP3, ITGA4, CERKL, RN7SL267P, LOC124900540, ZNF804A, LOC105373780, LOC124900518, AC097500.1, AC017071.1, ENSG00000227227, ZSWIM2, RNA5SP114, AKAP19, AC006460.1, STAT4, ENSG00000226242, AC073973.1,
AC010983.1, RNU6-169P, ENSG00000230482, LINC01923, RNU7-147P, AC016746.1, SATB2-AS1, AOX1, ENSG00000291279, RNU6-1206P, CASP10, MTND3P16, MTND4LP16, MTND4P29, PSMA2P3, AC079354.2, AC064836.4, RPL23AP36, LOC100287498, CD28, RNU6-474P, LOC100132669, ENSG00000225216, PPIAP68, AC007383.3,
SNORD51, SNORA41, snoZ196, ATP5POP1, ZDBF2, ENSG00000231653, AC008269.2, CPO, AC007879.2, AC007879.4, RNU6-360P, CRYGEP, ENSG00000228111, PTH2R, ARPC1BP1, H3P9, CPS1, LANCL1, LOC100420775, ENSG00000289002, LINC01614, LINC01963, DIRC3, CXCR2, CATIP-AS2,
SLC11A1, VIL1, RNU6-136P, PLCD4, RNF25, AC009974.2, MIR9500, PRKAG3, WNT10A, LOC124906119, IHH, DES, SPEGNB, TMEM198, SLC4A3, AC009955.2, RPL23P4, AC067956.1, RNF228, FAM124B, CCDC195, MIR4439, TM4SF20, CCL20, AC009410.1,
ENSG00000290097, RNU6-964P, RN7SL834P, RNU6-268P, AC012507.3, ENSG00000237039, B3GNT7, RN7SL499P, ENSG00000251485, ENSG00000230122, ENSG00000204121, AC064852.1, NEU2, SCARNA5, AC013726.1, USP40, UGT1A7, ENSG00000248114, ENSG00000279809, AC097713.3, AC064874.1, DRC11, AC084030.1, RNU6-1051P, AC112721.2,
LOC124900521, SCLY, ESPNL, ENSG00000279484, LINC01107, AC145625.2, AC023787.2, OR5S1P, OTOS, AC124862.1, ENSG00000276949, CROCC2, ENSG00000225521, ANO7, AC104841.1, LOC105373973, AC133528.1, GAL3ST2, ENSG00000215023, RTP5, FAM240C, DEFB126, C20orf96, RSPO4, TMEM74B,
SIRPB1, CKAP2LP1, PDYN, LOC105372502, TGM3, RPL19P1, GNRH2, RNF24, AL121757.2, AL035461.2, LRRN4, AL118505.1, LINC01751, ENSG00000224711, MIR8062, LAMP5, AL353612.1, PAK5, RPL23AP6, ENSG00000271298, AL136460.1, AL121782.1, RN7SL864P, AL138808.1, RNU6-1159P,
ZNF133, ENSG00000237259, ENSG00000236474, RNA5SP476, MIR3192, SMIM26, ENSG00000284776, NAA20, ENSG00000243810, RN7SL690P, NKX2-4, LOC105372558, ENSG00000289431, ENSG00000225170, LINC01427, ENSG00000237396, RNA5SP478, NXT1, ENSG00000234832, GZF1, RNA5SP479, AL109954.1, ENSG00000204662, CST9, ENSG00000232595,
CST1, LOC107985432, CST5, AL157413.1, NINL, ENSG00000227195, FRG1CP, ENSG00000291100, ENSG00000282842, ENSG00000282995, LOC110467523, DEFB115, DEFB119, DEFB122, REM1, DEFB124, LINC00028, COX4I2, ABALON, RNU1-94P, RNA5SP481, RNA5SP482, LOC101929698, COMMD7, ENSG00000285382,
SUN5, RPL12P3, ACTL10, CHMP4B, ZNF341-AS1, ENSG00000234087, MIR644A, ENSG00000261582, FER1L4, LOC124904972, ENSG00000219608, RNU6-937P, CNBD2, ENSG00000232406, MYL9, NDRG3, TLDC2, ADIG, ENSG00000289012, RPL23AP81, LOC100419859, ENSG00000235088, RNU6-1018P, AL049812.2, PTPRT,
PTPRT-DT, ENSG00000233711, L3MBTL1, Z98752.1, ENSG00000215467, HNF4A, KCNK15, STK4-DT, ENSG00000289172, ENSG00000243995, LOC105372630, LOC107987282, WFDC8, WFDC10A, WFDC10B, MIR3617, ZSWIM1, PLTP, MKRN7P, ENSG00000283757, TP53RK, ENSG00000271784, SLC2A10, GAPDHP54, RPL35AP,
ENSG00000229853, LINC00494, AL137078.2, SNORD12B, PTGIS, RNU6-147P, MIR1302-5, AL050404.1, RPSAP1, AL031674.1, MIR4756, CASS4, RPS4XP3, SPO11, MTND1P9, PCK1, ZBP1, GNAS-AS1, ENSG00000276722, ENSG00000276859, CTSZ, ENSG00000176659, AL121910.1, ENSG00000289577, CDH4,
BX640515.1, CDH4-AS2, LAMA5-AS1, MIR1-1HG, ENSG00000223669, COL9A3, BHLHE23, BIRC7, KCNQ2, LOC105372725, AL121829.2, STMN3, ENSG00000273047, MIR941-2, MIR941-4, MIR941-5, MIR941-1, MIR941-3, MIR647, LOC124905061, AP003900.1, ENSG00000187172, MIR3156-3, ENSG00000219280, RNA5SP488,
LIPI, ENSG00000224602, MIR99A, ENSG00000244676, ENSG00000227330, TMPRSS15, MIR548X, ENSG00000226818, AP000855.1, RNU6-772P, ENSG00000215351, AP001136.1, AP001117.1, D21S2088E, LINC01692, AP000402.1, ENSG00000235514, AP001595.2, CYYR1-AS1, AF124730.1, LINC00189, ENSG00000228817, KRTAP19-5, KRTAP20-2, KRTAP11-1,
AP000255.1, MIS18A-AS1, ENSG00000252045, OLIG1, AP000282.1, ENSG00000289939, LOC124905013, KCNE2, CLIC6, ENSG00000234703, MIR802, ENSG00000214889, ATP5MFP1, ENSG00000233818, RIPPLY3, TTC3-AS1, DSCR9, ENSG00000289927, LOC105372802, LINC00114, AP001043.1, ENSG00000289445, RPL23AP12, ENSG00000237373, GET1-SH3BGR,
MIR6508, AF064866.1, YRDCP3, LINC00112, LINC00479, UMODL1, TMPRSS3, AP001625.1, PDE9A-AS1, AP001046.1, TMEM97P1, LOC105377139, AIRE, KRTAP10-5, KRTAP10-7, ITGB2-AS1, LINC00334, ENSG00000288842, BX322557.1, ENSG00000289448, COL18A1-AS2, AJ239328.1, AP001476.2, ENSG00000227438, LOC128092249,
DIP2A-IT1, LOC124905166, POTEH, ENSG00000236666, BMS1P22, VWFP1, ENSG00000253481, ENSG00000290931, ENSG00000093100, ENSG00000270393, CA15P1, GSC2, CLDN5, ENSG00000236540, AC007663.4, ENSG00000188280, ENSG00000235062, SERPIND1, SNAP29, PI4KA, LINC01637, AIFM3, THAP7, ENSG00000284130, LRRC74B,
ENSG00000206145, ENSG00000290799, TMEM191C, RNA5SP493, AC245452.5, ENSG00000253242, IGLVI-63, ASH2LP3, ENSG00000232515, IGLV7-46, IGLV5-45, IGLV7-43, IGLV1-41, IGLV5-37, ENSG00000253889, ENSG00000230821, ZNF280A, ENSG00000237127, ENSG00000211678, RAB36, LINC02556, ENSG00000227755, GUSBP11, SUSD2, ENSG00000215464,
ADORA2A, LOC124905092, ENSG00000237601, LHFPL7, KIAA1671-AS1, ENSG00000231466, GRK3, GRK3-AS1, LINC02559, SEZ6L, LOC105372971, RNA5SP495, ASPHD2, AL008638.3, LINC01638, LOC105372980, ENSG00000289489, ENSG00000276675, RNU6-810P, AP1B1, ENSG00000290778, CABP7, CABP7-DT, AC003681.1, SEC14L4,
ENSG00000225774, TCN2, RPL13AP26, ENSG00000288153, MORC2-AS1, SELENOM, RNU6-1128P, RNU6-338P, ENSG00000274617, BPIFC, SYN3, ENSG00000238153, MRPS16P3, APOL3, APOL4, APOL1, Z82215.1, CACNG2, ENSG00000234688, CSF2RB, ENSG00000287236, ENSG00000231467, TMPRSS6, LOC100506271, ELFN2,
MFNG, CDC42EP1, MIR659, AL021707.6, DNAL4, APOBEC3H, MGAT3, SACK1F, ENSG00000261202, MRTFA-AS1, ENSG00000231907, ENSG00000289292, MEI1, ENSG00000184068, ENSG00000227370, SERHL, RNU6-513P, A4GALT, Z82214.1, MPPED1, PNPLA3, SKP1P4, AL008718.2, FBLN1, RNU6-1161P,
BX324167.2, LOC107985535, ENSG00000289160, AL121672.1, GRAMD4, CERK, TBC1D22A-AS1, LINC01644, MIR3667HG, AL671710.1, AL034546.1, AL022328.3, ENSG00000273137, ENSG00000273272, ENSG00000289947, KLHDC7B-DT, CPT1B, CHKB-CPT1B, ACR, LINC01266, AC018814.1, ENSG00000224082, MIR4790, AC018832.1, IL17RE,
PRRT3, RNU6-670P, ATP2B2-IT1, SLC6A1, ENSG00000225275, ENSG00000251038, CAND2, ENSG00000250939, ENSG00000223398, ENSG00000238138, FGD5P1, GRIP2, LINC02011, MIR563, GALNT15, AC090948.2, LINC00690, AC010139.1, ENSG00000226441, AC132807.1, KCNH8, RNU6-922P, ENSG00000272554, ENSG00000230465, NEK10,
AC099535.2, RPS20P15, RNU1-96P, ENSG00000272282, ENSG00000235493, ENSG00000199927, LOC124906377, LOC101927995, MIR548AY, RPL31P18, ENSG00000223899, SUSD5, ARPP21, NBPF21P, AC126118.1, ENSG00000288972, DLEC1, EXOG, RPL18AP7, RNU6-1227P, ENSG00000287958, CENPPP1, EEF1A1P24, SNORA6, RN7SL411P,
ZNF619, EEF1GP3, ENSG00000223513, LOC124900553, CCK, AC018358.1, ENSG00000231280, ENSG00000232354, AC099329.1, CYP8B1, ZNF662, RN7SL517P, ZKSCAN7, ZNF502, ENSG00000252410, ENSG00000288724, UQCRC2P1, CCRL2, LINC02009, RTP3, PRSS46P, PRSS43P, ENSG00000238013, MYL3, BLVRBP1,
ENSG00000274420, CAMP, AC137630.2, MIR425, AC121247.1, ENSG00000244730, UBA7, CAMKV, ENSG00000207922, PPIAP69, ENSG00000242849, TLR9, PPM1M, PPP2R5CP, SEMA3G, AC097015.1, LOC124900563, ENSG00000227224, ENSG00000240708, ENSG00000239831, AC137936.1, DNASE1L3, ACOX2, AC126121.2, AC093418.1,
PTPRG-AS1, FEZF2, SYNPR, PSMD6-AS2, AC012557.2, PSMD6, MAGI1-IT1, LOC105377144, AC114401.1, TAFA4, ENSG00000239263, AC104445.1, UQCRHP4, AC104633.2, ENSG00000270562, RNU7-19P, EBLN2, PRDX5P1, MYLKP1, ENSG00000241622, LINC03214, RN7SKP284, VGLL3, PSMC1P6, HTR1F,
LOC105377198, EPHA3, ENSG00000242911, RPS18P6, OR5H14, AC117460.1, CPOX, LINC00973, ENSG00000241305, AC078828.1, TMEM45A, ABI3BP, ENSG00000232830, RNY1P12, ENSG00000240107, ENSG00000288557, LOC124900556, ENSG00000276763, TRAT1, GUCA1C, AC063923.2, DPPA4, ENSG00000289358, ENSG00000240766, RFKP2,
SLC9C1, CD200R1P1, SIDT1, AC108693.2, AC093010.2, ZBTB20-AS1, ENSG00000240002, LOC124909412, MIR4447, ENSG00000243276, TEX55, RNU6-1127P, ENSG00000286584, RN7SL762P, RN7SL397P, FSTL1, STXBP5L, AC072026.2, MIR5682, ENSG00000275348, ROPN1, MUC13, HEG1, RNU6-230P, OSBPL11,
OR7E130P, ALG1L1P, SLC41A3-AS1, ALDH1L1-AS1, ALDH1L1, RNA5SP138, METTL5P2, NUP210P1, ENSG00000289641, ENSG00000290035, AC133681.1, LINC02016, AC080005.1, EFCC1, JMJD4P1, RAB43, ENSG00000241673, ENSG00000248916, MARK2P19, EFCAB12, ENSG00000249253, COL6A5, GSTO3P, ENSG00000249098, RNU6-726P,
BCL2L12P1, RPL7P16, ENSG00000251614, ENSG00000242337, C3orf36, KY, RNU6-1174P, AC096992.3, KRT8P36, EEF1A1P25, ENSG00000242244, RBP1, TRMT112P5, SPSB4, RPL31P21, ENSG00000279147, EIF2AK1P1, AC109992.2, PAQR9, PAQR9-AS1, AC018450.2, ENSG00000241695, AC107021.2, PLSCR5-AS1, LOC124909496,
LINC02032, AC092958.3, ENSG00000242440, ENSG00000243347, ENSG00000241993, MED28P2, AC108751.4, ENSG00000239408, WDR70P1, ENSG00000282502, ENSG00000242791, ENSG00000289524, AADACP1, ENSG00000250271, ENSG00000290514, AADAC, LOC124909451, ENSG00000290079, LINC03109, LOC124906350, SYPL1P1, ENSG00000242151, AC104831.1, ENSG00000242925, AC084036.1,
SSR3, ENSG00000230457, AC104411.1, KRT18P34, RNA5SP146, AC084212.1, AC079943.1, SHOX2, ENSG00000243116, SCHIP1, BRD7P2, RPL35AP10, MIR16-2, MIR15B, ARL14, EEF1GP4, OTOL1, MTND4LP10, ENSG00000242178, ENSG00000274149, ENSG00000239227, ENSG00000220343, LRRC34, LRRIQ4, SAMD7,
ENSG00000244039, SLC7A14, ENSG00000213174, ENSG00000286695, AC026316.2, RNU6-348P, ENSG00000235943, ENSG00000287899, RN7SL141P, AC068759.1, RN7SKP40, EEF1B2P8, MIR4789, ACTG1P23, RNA5SP147, LINC00501, ASS1P7, AC117465.1, AC026355.2, LINC02015, AC007953.1, ENSG00000270321, LOC124900560, MTHFD2P7, ENSG00000272660,
H3P13, LINC02053, LOC124900551, CCDC39-AS1, CCDC39, FLYWCH1P1, ENSG00000278026, LINC01206, RPL7L1P8, AC083801.2, EIF3EP4, ENSG00000244346, TVP23CP3, MIR4448, HTR3C, PSMD2, THPO, CHRD, LINC02054, LINC01840, ENSG00000288576, C3orf70, IGF2BP2-AS1, CRYGS, RNU6-1105P,
GPS2P2, SNORA4, ENSG00000223803, RTP1, LOC101929106, RTP4, AC108681.1, TP63, CLDN1, ENAHP1, OSTN, PYDC2, AC026320.1, AC026320.3, FGF12-AS2, FGF12-AS3, ENSG00000286624, ENSG00000224403, LOC102724877, RN7SL215P, AC117469.1, LRRC15, ENSG00000271483, RNU6-1101P, ENSG00000232873,
AC106706.1, FAM151AP1, RNU6ATAC24P, PPP1R2, AC069213.1, AC124944.3, ENSG00000260261, TM4SF19, ENSG00000273331, ZDHHC1P1, RNU6-646P, LOC105374308, AC128709.3, ZNF595, ENSG00000289361, CPLX1, ENSG00000215367, NICOL1, ENSG00000251148, HGFAC, ENSG00000284727, ENSG00000290888, OR7E103P, AC105415.1, LINC01396,
CRMP1, LINC02481, SORCS2, MIR4798, RNA5SP152, GPR78, CPZ, ENSG00000258507, ENSG00000284636, LOC105369250, ENSG00000250231, ENSG00000250913, ENSG00000284648, ENSG00000250942, ENSG00000249219, ENSG00000250573, LOC100422637, RIDAP2, MIR572, LINC02360, LINC00504, C1QTNF7-AS1, C1QTNF7, BST1, PFDN1P2,
CD38, FGFBP1, TAPT1, TAPT1-AS1, CLRN2, ENSG00000283219, FAM184B, ENSG00000286046, ENSG00000279379, KCNIP4, RPL31P25, RNU6-420P, ENSG00000237350, LOC105374524, ENSG00000289902, LINC02473, AC104662.1, ZCCHC4, ENSG00000228154, AC092436.3, CCKAR, AC024132.1, LINC02261, AC116611.1, ARAP2

Transcription factor: AR (androgen receptor)
